gibberellin binding
Arabidopsis thaliana, Gene Ontology annotations

Binding to a gibberellin, a plant hormone that regulates aspects of plant growth.

Identifier: GO:0010331
Parent terms: is a isoprenoid binding; is a carboxylic acid binding; is a hormone binding
Aspect: molecular function
Evidence codes: IBA biological aspect of ancestor; IDA direct assay

Genes annotated directly (3):
- GID1A (alpha/beta-Hydrolases superfamily protein): enables, IDA PMID:19037309; IBA
- GID1B (alpha/beta-Hydrolases superfamily protein): enables, IBA
- GID1C (alpha/beta-Hydrolases superfamily protein): enables, IBA
